PMC7225374 F11
Homo sapiens, Enrichr library PFOCR Pathways 2023

Study: PMC7225374
Set type: genes read from a pathway figure of a published paper
Resource: https://pfocr.wikipathways.org/

Genes (14):
- FAF1 (Fas associated factor 1)
- BMF (Bcl2 modifying factor)
- AKT1 (AKT serine/threonine kinase 1)
- BIK (BCL2 interacting killer)
- FAS (Fas cell surface death receptor)
- PTEN (phosphatase and tensin homolog)
- BID (BH3 interacting domain death agonist)
- BAD (BCL2 associated agonist of cell death)
- BCL2 (BCL2 apoptosis regulator)
- FADD (Fas associated via death domain)
- SIRT1 (sirtuin 1)
- CDC42 (cell division cycle 42)
- HRK (harakiri, BCL2 interacting protein)
- BAX (BCL2 associated X, apoptosis regulator)
